nuclear retinoic acid receptor binding
Sus scrofa, Gene Ontology annotations

Binding to a nuclear retinoic acid receptor, a ligand-regulated transcription factor belonging to the nuclear receptor superfamily.

Identifier: GO:0042974
Synonyms: RAR binding
Parent terms: is a nuclear receptor binding
Child terms with annotated genes: nuclear retinoid X receptor binding (5)
Aspect: molecular function
Evidence codes: IBA biological aspect of ancestor; IEA electronic annotation

Genes annotated directly (1):
- MED1 (mediator complex subunit 1): enables, IBA; IEA

Genes annotated directly: enables, IEA (6):
LRIF1, CNOT1, SNW1, NRIP1, PRMT2, PRAME

Further genes annotated to more specific terms (4):
- RARG (retinoic acid receptor gamma)
- ARID5A (AT-rich interaction domain 5A)
- VDR (vitamin D receptor)
- NR1H4 (nuclear receptor subfamily 1 group H member 4)
